Cell type: myocyte of posterior internodal tract, heart
Species: Homo sapiens
Database: Human Reference Atlas ASCT+B tables
Located in: posterior internodal tract of the right atrium
Organ: heart

Gene markers (3):
MYL4, MYL7, NPPA
